# regulation of transmembrane receptor protein serine/threonine kinase signaling pathway

Organism: Homo sapiens
Source: Harmonizome dataset GO Biological Process Annotations 2015
Set type: biological process

Any process that modulates the rate, frequency, or extent of the series of molecular signals generated as a consequence of a transmembrane receptor serine/threonine kinase binding to its physiological ligand. (Gene Ontology, GO_0090092)

Genes (204):
ABL1, ACVR1, ACVR1B, ACVR2A, ACVR2B, ACVRL1, ADAM17, ADAMTSL2, ASPN, AXIN1, BAMBI, BCL9, BCL9L, BMP10, BMP15, BMP2, BMP3, BMP4, BMP5, BMP6, BMP7, BMP8A, BMP8B, BMPER, BMPR1A,
BMPR2, CAV2, CAV3, CCN1, CD109, CDKN1C, CDKN2B, CER1, CHRD, CHRDL1, CHRDL2, CHST11, CIDEA, CITED1, CITED2, CRB2, CRIPTO, CSNK2B, DAB2, DACT1, DACT2, DAND5, DKK1, DMRT1, EID2,
ENG, FAM89B, FBN1, FBN2, FBXL15, FGF10, FGF9, FKBP1A, FKBP8, FLCN, FOXD1, FST, FSTL3, FZD1, GATA4, GDF1, GDF10, GDF11, GDF15, GDF2, GDF3, GDF5, GDF6, GDF7, GDF9,
GIPC1, GLG1, GPC3, GREM1, GREM2, HES1, HES5, HFE, HIPK2, HOXA13, HSPA5, HTRA1, HTRA3, HTRA4, IL17F, ILK, ING2, INHA, INHBA, INHBB, INHBC, INHBE, ITGA3, ITGA8, LDLRAD4,
LEFTY1, LEFTY2, LEMD3, LRG1, LTBP1, LTBP4, MAGI2, MEN1, MSTN, MSX1, MSX2, MTMR4, MYOCD, NANOG, NEDD4L, NKX2-1, NODAL, NOG, NOTCH1, NOTCH2, NPNT, NREP, ONECUT1, ONECUT2, PARP1,
PBLD, PCSK6, PDPK1, PEG10, PIN1, PMEPA1, PPM1A, PPP1CA, PPP1CB, PPP1CC, PPP1R15A, PRDM16, RBPJ, RBPMS, RNF111, RPS27A, SFRP1, SFRP2, SHH, SIRT1, SKI, SKIL, SKOR1, SKOR2, SMAD2,
SMAD3, SMAD4, SMAD6, SMAD7, SMURF1, SMURF2, SNW1, SNX25, SNX6, SOST, SOSTDC1, SOX11, SPART, STK11, STRAP, STUB1, SULF1, SYNJ2BP, TBX20, TCF7L2, TFAP2B, TGFB1, TGFB1I1, TGFB2, TGFB3,
TGFBR1, TGFBR2, TGFBR3, THBS1, TMPRSS6, TOB1, TP53, TRIM33, TTK, TWSG1, UBA52, UBB, UBC, UBE2O, UCHL5, USP15, VASN, VSIR, VWC2, VWC2L, WNT1, WNT5A, WWTR1, XIAP, XPO1,
ZEB1, ZFYVE9, ZNF423, ZNF703

Link: http://amigo.geneontology.org/amigo/term/GO:0090092
